Organism: Homo sapiens
Source: ChEA3 tissue library, urinary
Content: genes co-expressed with the factor in samples of this tissue

Co-expressed genes (300):
PDZD11, CLP1, ZSWIM3, CDK5, GTF2H1, DOLK, PSMC2, RP5-1028K7.3, MRPL58, ARPC1A, VDAC1, DDX28, MAD2L1BP, XRCC4, TFIP11, NAT1, ZNF408, TRAPPC3, LRRC59, MOSPD1, VCF1, TPI1P2, ATP23, THAP10, BAK1,
VAMP7, BNIP1, CUL2, ZDHHC16, AP2S1, GPRIN1, ROM1, RARS1, KARS1, MED7, RPUSD2, PET117, PSMC3, ABCF2, RNF113A, HARS2, NUDT18, MRPL13, PSMA5, ATG5, PSMA1, HCCS, FKBPL, SMG8, MBLAC2,
INTS5, PMS2P1, PPIA, GAPDH, FAF2, MTPN, DHX32, TYW2, SDAD1P1, BYSL, CCDC87, MIF4GD, ADK, ORC5, PGAM1, NUDT5, PBK, OPRL1, ATP5MF-PTCD1, ARMC1, SNX7, ARPC3, MRPL15, CHCHD3, SMIM30,
CIAPIN1, TK1, POPDC3, CYREN, PRELID1, RPLP1P6, RPP40, USP5, RINT1, MRPL17, ALKBH1, TDRD7, KIFBP, RP11-73M18.2, YKT6, ADPRM, GNG10, SMPD2, ETF1, PREB, MRM2, CMC4, MRPS7, PSMD10, IMPDH1,
CDKN2C, TAF9, RHEBP2, VPS25, RECQL, NSDHL, YARS2, TIMM23, AAR2, PFDN1, RP11-463D19.2, TTC1, POP7, SPATA24, AIMP2, RPL26L1, LMAN2, CCDC51, SARS1, LRR1, CCT6A, NSF, NUDT2, ZNF287, MRGBP,
SNX3, YIPF5, DCLRE1B, GSS, MTERF3, AVEN, KRT10-AS1, TPI1P1, ALG1, GEMIN8P4, MRM1, PMS2P4, AAGAB, ACTR1A, BFAR, ULBP3, PSMD13, ADPRS, PTDSS1, TIMM22, NTMT1, CPLANE2, WDR46, EIF2S2, CSTF2,
DUSP14, COPB1, TMEM106C, MORF4L2, DPM1, XTBD1, KATNA1, EIF3D, ABC13-48559800H2.1, CCDC137, MDH2, PKM, VTA1, AC004967.7, TXNDC9, DAXX, KCNJ5-AS1, PSMD14, BTF3L4P2, RNF6, CDK5R2, UBL4A, CANT1, RAB5IF, TMEM187,
ECE2, NMT1, PWP1, WBP1LP2, ALKBH3, DPH2, B4GALT2, PLA2G12AP1, EIF2S1, FTSJ3, TCAF1P1, PSMB3, PPP4C, RP1-199J3.5, CDPF1, UQCC4, YIF1A, COPS7A, FUNDC1, GPKOW, MTFP1, IRAK1, YME1L1, ZW10, PSMB4,
HSPA9, AL022067.1, SLC35A4, RPUSD1, AATF, EIF3I, DTD1, SWI5, CCT3, CMAS, C6orf52, PPIC, TUBG1, ASF1B, BOLA2B, XRCC6, KDELR3, ADORA2B, VDAC2, PSMD3, PYCR1, PMS2P5, SNRPC, GLRX3, MPG,
SPDL1, GFUS, GTF3A, NME1, SLBP, ABT1, KBTBD4, POLR3B, POLR2K, PRELID3B, DUS4L, NELFE, SMKR1, RAB35, RIC8A, RP11-187C18.3, METTL13, HGH1, STRAP, CENPQ, RTCB, EIF4H, JPT2, HRAS, CDCA5,
BFSP1, RAB32, CMPK1, USP18, KPNA3, COA4, INTS14, C1GALT1C1, MRPL14, RP11-977G19.10, DLX4, PUF60, STK32C, RTN4IP1, PEF1, MPV17L2, PRDX1, LRRC42, PDHX, TOMM34, TMX2, TSSK5P, JPT1, MTMR6, RRP9,
PUSL1, TPI1, ALKBH8, RAB41, DCTPP1, COPZ1, DPY19L1, RPN1, MCTS1, GSTO1, CCT5, ATP5PB, CCT7, PPCDC, BRMS1, KBTBD3, TMEM250, C8orf48, WNT10B, TRIAP1, MINPP1, TRUB1, DCUN1D5, INTS13, TMEM11

Transcription factor: TIGD6 (tigger transposable element derived 6)
